Infantile axonal neuropathy
Homo sapiens, Enrichr library Rare Diseases AutoRIF Gene Lists

Set type: genes associated with a disease
Resource: https://amp.pharm.mssm.edu/geneshot/

Genes (46):
MBP, FAP, NAPB, SCO2, EGR2, TNF, PLA2G6, SCN1A, CASP3, MPV17, HP, NDRG1, FOLR1, SH3TC2, MORC2, GFAP, CRB3, STXBP5L, NAIP, PRX, CBLIF, PMP22, HADHB, ICAM1, MPZ,
GAN, HADHA, AIFM1, MYC, NAV1, SMN1, MFN2, SHBG, IGHMBP2, TRIO, MTHFR, GDAP1, TTR, TWNK, FMNL3, MSC, NF2, ERCC6, ATP7A, GARS1, AARS1
